Curated Gene Ontology annotations of one organism
Evidence codes: ISS sequence or structural similarity

host cell endoplasmic reticulum (cellular component, GO:0044165)
- Q02941 (RNA1 polyprotein): located in, ISS

Organism: Andean potato mottle virus
